Organism: Danio rerio
Source: Gene Ontology annotations
Aspect: biological process
Evidence codes: IEA electronic annotation

Genes annotated directly (1):
- clasp1b (cytoplasmic linker associated protein 1b): involved in, IEA

Further genes annotated to more specific terms (110):
abitram, add1, add2, add3b, ap1ar, apc, apc2, arhgef10, arhgef10la, arhgef10lb, arpin, baiap2a, baiap2l1a, baiap2l1b, baiap2l2b, brk1, camsap1b, camsap2a, camsap3, capzb, cdc42ep1b, cdc42ep4b, cdc42ep5, cisha, clasp1a,
clip1a, cracd, cyfip1, cyria, dbnlb, evla, evlb, fam49al, fhod1, fhod3a, fhod3b, flii, gsna, hip1ra, hip1rb, ift54, im:7139070, inpp5jb, kank1a, kank1b, kank2, kank4, klhl41a, klhl41b, limk1b,
lmod1a, lmod1b, lmod2a, lmod2b, lmod3, map1aa, map1sb, mgat1b, mtpn, mylka, nck1b, neb, nrap, obscna, pfn1, pfn2b, ppm1f, rbm24a, rhpn2, rnf2, rttn, scin, scinlb, si:ch211-176g13.8, si:ch211-203d1.3,
si:ch211-266i6.3, si:ch73-362m14.4, si:dkey-23k10.3, si:dkey-40c11.2, slain2, smyd2a, spast, sptb, sptbn1, sptbn2, ssh1a, ssh1b, ssh2a, ssh2b, styxl2, synpo2a, synpo2b, synpo2lb, tbcd, tesk1a, tesk1b, thraa, thrab, tmod1, tmod2,
ttn.1, twf2b, vaspb, vill, wasa, wasf2, wasf3a, washc5, zgc:109889, zgc:66447

GO term: regulation of supramolecular fiber organization
Any process that modulates the frequency, rate or extent of supramolecular fiber organization.
Identifier: GO:1902903
Parent terms: is a regulation of cellular component organization
Regulates: regulates supramolecular fiber organization
Child terms with annotated genes: regulation of microtubule polymerization (7); regulation of microtubule depolymerization (10); regulation of sarcomere organization (14); regulation of actin filament organization (79); negative regulation of supramolecular fiber organization (44); positive regulation of supramolecular fiber organization (42); regulation of cardiac myofibril assembly (2)
